Organism: Homo sapiens
Source: Probes & Drugs

Targets (11):
- HDAC1 (histone deacetylase 1): biochemical pActivity 7.52
- HDAC10 (histone deacetylase 10): biochemical pActivity 7.52
- HDAC11 (histone deacetylase 11): biochemical pActivity 7.52
- HDAC2 (histone deacetylase 2): biochemical pActivity 7.52
- HDAC3 (histone deacetylase 3): biochemical pActivity 7.52
- HDAC4 (histone deacetylase 4): biochemical pActivity 7.52
- HDAC5 (histone deacetylase 5): biochemical pActivity 7.52
- HDAC6 (histone deacetylase 6): biochemical pActivity 7.52
- HDAC7 (histone deacetylase 7): biochemical pActivity 7.52
- HDAC8 (histone deacetylase 8): biochemical pActivity 7.52
- HDAC9 (histone deacetylase 9): biochemical pActivity 7.52

Compound: PD129274
